Coxiella burnetii Infection
Homo sapiens, DisGeNET, curated associations

UMLS: C2973787
Class: Disease or Syndrome

Associated genes (5):
- DHCR24 (24-dehydrocholesterol reductase): score 0.30; CTD; 1 papers
- HMGCR (3-hydroxy-3-methylglutaryl-CoA reductase): score 0.30; CTD; 1 papers
- LDLR (low density lipoprotein receptor): score 0.30; CTD; 1 papers
- LSS (lanosterol synthase): score 0.30; CTD; 1 papers
- FLOT1 (flotillin 1): score 0.30; CTD; 1 papers
